Relations of Homo sapiens SLC9A9 in MSigDB transcription factor motif sets, through Pathway Commons

SLC9A9 has its expression controlled by AR; ELF1; ETS1; ETS2; GTF2A1; GTF2A2; JUN; MECOM; MEIS1; MYOD1; NF1; NR3C1; PDX1; TAL1; TCF4.